ALM migration variant
Caenorhabditis elegans, WormBase phenotype annotations

Any variation in the normal posterior movement of the ALM mechanosensory neurons from their birthplace (anterior to the V1 hypodermal cell) to positions in between the V2 and V3 cells in the embryo compared to control animals.

Identifier: WBPhenotype:0000471
Parent terms: is a posterior neuron migration variant

Genes whose perturbation gives this phenotype (10):
- 21ur-15162 (ncRNA): (allele) WBPaper00038522
- 21ur-7314 (ncRNA): (allele) WBPaper00038522
- cam-1 (Tyrosine-protein kinase receptor cam-1): (allele) WBPaper00006269
- cfz-2 (Frizzled-2): (allele) WBPaper00026706
- cwn-1 (Protein Wnt-1): (allele) WBPaper00026706
- egl-20 (Protein Wnt): (allele) WBPaper00026706
- sax-3 (Protein sax-3): (allele) WBPaper00026825
- sdn-1 (Syndecan;putative syndecan): (allele) WBPaper00026825
- sfrp-1 (NTR domain-containing protein;Secreted frizzled-related protein 1;Secreted frizzled-related protein 5-like): (allele) WBPaper00038522
- unc-73 (CRAL-TRIO domain-containing protein;DH domain-containing protein;Rho guanine nucleotide exchange factor 26;Triple functional domain protein): (allele) WBPaper00032941
